Bed nuclei of the stria terminalis
Mus musculus (genes given as human orthologs), Harmonizome dataset Allen Brain Atlas Adult Mouse Brain Tissue Gene Expression Profiles

Set type: tissue
Association: gene-tissue associations by differential expression of gene across tissues
Measurement: gene expression by in situ hybridization

High expression (403):
ZNF667, IL36R, RGS9BP, ZC3H12D, APOBEC4, ZBTB14, POLR3B, SELENBP1, CCNA2, SLC40A1, OR51A7, UPK3BL1, PTCHD3, TFAP2E, NT5C1B, TXNDC2, TEX56P, HNRNPH3, SYT6, AUNIP, IL36A, PIERCE2, DOCK2, SH3GL3, PEX7,
TRIM55, SRSF7, MB, LOC101929327, DLX6, SEMA4D, EBNA1BP2, ITPRIP, MYO1A, COP1, SNX31, SACK1B, NUP205, FMO5, CA1, TAC3, ZNF655, RBBP9, ECEL1, RBM12, RNPEP, TMEM86A, TMED1, SLC28A3, CA13,
ALOX15, CD209, MSRB3, HTR7, TIFA, TMEM215, SPATA19, DBR1, RGS20, DOCK10, S100A6, SEC61A2, EXOSC6, ZNF287, PHKA1, RPS6KA2, SYCE1, CENPH, FREY1, GTF3A, LENG9, SCN5A, ZSWIM5, OSCP1, RGS2,
PNOC, GPR22, BUB1B, ALDH1B1, MED16, ANKRD45, PPAN, CCNB3, PDE1C, DZIP1L, ZMYM6, NR2E1, CLCF1, FGFRL1, ERGIC2, VAMP2, RBM27, BICDL2, MAGOHB, MSL3, PLCD3, MIEF2, JMY, PCDH8, GNAI2,
LOC101929469, CEACAM20, DICER1, PHC3, CATSPER3, CRLS1, SPG21, ZFP64, IKZF2, NASP, DSCAM, CHRNA10, NPL, CAPN6, STK26, PHC1, GPX6, TP73, PDYN, FYB2, SOFU1, GPC3, ANKRD1, TAB3, SRD5A2,
ABCD1, DSG4, PDGFRA, SLC30A5, RRM2, GALNT5, S1PR3, TIAL1, GABRG1, MSLN, SLC12A1, RIC8B, LMLN, ZNF250, LHFPL4, KCNJ2, TAF1A, MOXD1, PTBP3, XPO1, CD300LG, TRIM59, KAT14, NLRC5, ESR2,
DOCK6, CPSF4, SLC43A3, A1BG, CHUK, PCDH11X, EBF2, ZMYM5, UCN3, ESR1, PROM1, CYP17A1, PDS5B, IFI44L, PDE11A, WDCP, CFAP126, HDGFL3, FPGS, TRO, FAM221B, SIM2, GLT6D1, INTS14, ARHGAP23,
MOB1A, METTL1, GPR19, CASP6, SESN3, GNB4, BCAP29, CRABP1, GAD2, FAM120C, RMDN1, TENT2, EED, PCCA, IFT74, SETD1A, HSF2BP, TRPM5, TMEFF2, PLA2G4F, ALK, DENND6A, CRH, CHRNA2, EZR,
KLHL29, MSX2, GNAL, CSMD3, BRME1, SLA2, RXFP3, TSC2, DRD1, AR, CEP170, FANCL, MEST, CNTNAP2, LOC728392, ASCL1, OR4K5, CRHR2, AP4M1, NPY2R, EEF1B2, MRPL41, HMGXB3, WFS1, SRSF1,
OTOF, USP12, ZFYVE21, GPR83, ADORA2A, CHMP1B, ADGRG1, LOC728637, CADM1, XPA, GRIK1, ZNF773, NPHP1, LHX6, CACNA2D3, FAM110A, GUCY2D, AGER, SOX4, TCF3, NIPAL2, HSBP1, TOMM70, PABPC4L, WDR11,
CD79B, CASD1, RCN1, THBS3, ALG10, ANKRD27, ZNF280C, GPR17, HAP1, FAM53A, GRID1, KCTD11, C1QA, MRGPRD, KLHL7, TRPC4, ADH5, CDC42EP3, CES3, RNASET2, AKAP8L, UGT2B17, MARCHF7, RPS6KA4, MEFV,
SLC32A1, TLR8, XPR1, DDX52, TBC1D16, PCNA, KLHL21, SYTL4, PGRMC1, PIANP, COQ8B, ADAMTS18, FOXS1, EEIG1, SYT10, GPRASP3, ASB7, SEC31B, KLHL5, FGF6, MAP3K1, ARVCF, TMEM179, U2SURP, SLC45A2,
FOXM1, PDZRN4, SNAI3, RXFP2, NPEPL1, NTS, NENF, ERBB4, NADSYN1, TMPRSS7, METTL9, GPR101, ZSCAN20, ARMC12, FAM227B, PDE10A, TOX4, CDK4, CHKA, POU3F2, RING1, HEXB, LRIF1, GPR6, BCCIP,
SBF2, BCL11B, HIRIP3, WNT3A, LTA4H, YLPM1, CNGA1, CFDP1, FGF2, GOLGA7, RFC2, XRRA1, CAPS2, NSG2, TACR1, BTG4, PUS7, PCDH18, P3H3, E2F5, CHRNG, SPINDOC, HMBS, CTC1, POLD1,
GP1BB, P2RY2, BLCAP, TXNDC16, IRF8, NRP1, TMEM131L, MMP12, MINDY4, PPP1R2, PGR, KMT2B, AAMP, ADCY5, CPNE3, RGS9, USP11, LONRF3, BPI, PLEKHA3, CPT1B, GGA2, GALR1, HMGB4, SERPINA9,
SLC15A4, TICAM1, CDH4, WFDC9, PLA2G3, PEX12, TCF21, NUP160, VN1R4, AMN, C1QC, PEG10, HOXA10, TXNDC5, FUBP1, POLL, PTPN5, CDC27, GART, NPB, SPOCK3, OPRK1, IQCE, OR51F2, ESYT3,
PDILT, FOXF1, AQP2

Low expression (365):
ABHD16B, TMEM221, RHOH, MED22, ADAM2, C2orf76, ZFP69, PRSS38, KCNU1, RTN4RL2, H2BC7, NAA20, TAS1R2, NINL, RAB2B, MANBA, COQ6, PLA2G2D, OR13D1, ASB12, KLHL42, LRIT1, STK3, PTGIS, NUP54,
ENDOV, GLRX2, FOXI1, MRPL11, GPR119, KIAA0825, ALG1, SH3TC1, SLC25A46, MYH3, ZSCAN30, FGF5, CD164L2, GJA8, FBXO40, DUOXA2, USP51, ZNF175, SLC22A16, STAP2, ZG16, CLEC12B, ZRANB3, TADA1, SWSAP1,
BCDIN3D, TTBK1, MORN5, VNN1, SLC30A3, CDON, B3GALT4, CRISP1, KRT73, TMEM87A, KLHL27, GNPTAB, EML4, MAD2L1BP, OSGEPL1, MCM9, NLRP2, SLAMF9, SPATA20, SLC43A1, ZNF691, RTP2, RNF185, UTP14A, CKMT2,
PIN1, TRAF3IP3, OOSP2, ACSS3, OTC, DCAF4, SMYD4, LOC102723903, PDE6C, FAM234A, TMEM52B, OR52L1, ADAMTSL4, FBXL15, CRYGB, CYP39A1, PIGG, MROH6, RUSC2, MYOM2, KRTAP15-1, HERPUD2, LMAN2, NOD2, MYADM,
C5AR1, DCAF5, IL11RA, LRRC14B, MREG, SPATA4, C12orf42, LPAR3, CPN2, METTL15, NFIB, NKPD1, PADI1, SUCNR1, CXXC5, CASP8AP2, TBC1D12, FOXO4, MINDY3, RB1CC1, HOXC4, GALE, TMTC3, AGTPBP1, HOXD12,
CWF19L2, SCGB3A1, PRKAA2, GZMH, BRSK2, SOCS4, CASP14, YTHDF1, GTPBP3, TANC1, PCDHB16, C18orf54, GLE1, TMEM9B, APLNR, GK5, CAD, BMP5, NUFIP2, PLEK2, SNAP23, TARM1, TRMT9B, MAFG, WASHC5,
SMC2, SLC25A5, RHOJ, PIGX, KPNA1, CEP57, PPM1B, SPATA2, ARSA, MLXIPL, ABHD6, SEC23A, STARD13, SHOX2, FMO4, BEST2, CSHL1, FUNDC1, COQ9, C1R, ZFAND4, PSMC3, CHRNA5, PRDX4, MRRF,
KIF13B, CD177, SIAH3, TMEM184C, RIPOR3, TMIGD1, MSANTD1, NUFIP1, WDR25, MIDEAS, GAS1, PDHX, THAP1, ENO1, ST3GAL3, ZNF471, ARMCX3, DNASE1L1, SLC25A20, OR1J1, MAPK13, DHPS, EIF2B4, SLC35F6, TELO2,
EHMT2, LRRC57, FZD9, FCRL1, MTCH2, DAB2IP, CLYBL, MBD1, NOL10, GINS3, LRIG2, AMDHD1, NTNG2, MZB1, DNASE1, APBA1, GPR18, GRAP2, PPM1L, CLEC4F, SLC20A1, AHNAK2, OTOP2, TRAM2, KRT25,
IP6K3, MEPE, NUAK2, MCEMP1, TMEM217, NEK3, PUS10, CFAP119, ZNF438, NOP53, SLU7, KANK2, KCNJ3, BBOF1, ARHGAP9, VMP1, DRG2, IDI1, CSTF1, VPS18, ASF1A, GATA6, MARVELD3, PDZK1, PSMB3,
ARHGAP15, ZCCHC4, PSMD2, NCF1, MELTF, B3GALNT2, HSPB6, TMEM208, RAB43, KLC2, UBQLN3, ZNF367, UNC13D, VGLL4, SIGLEC9, CENPQ, SCN1B, PPARG, POLH, IFNGR2, GALNT9, GAB3, RIGI, MRPL47, SLCO4A1,
GINS4, TRDN, UBXN1, ANXA1, ELOC, NYAP2, FMR1, ITGA7, TMEM60, MCOLN2, SNX12, MRPS24, ATL3, IRGM, ELOVL2, TDRD9, RIBC1, POLRMT, TMEM165, ICAM4, TRIM29, DMRTC2, BCHE, TMEM139, NRN1,
MARCHF1, ZNF420, B3GAT3, ZC3HAV1L, WIZ, ANAPC13, OLFM1, DDX59, MYBPC1, URB2, SRSF11, OSR1, OAS3, ATP6V1G1, SCEL, CPEB1, STK35, NR1D1, CISD1, MTF1, RIMS1, PP2D1, C8B, ZNF8, CXCR2,
RHOC, NLRP10, HSCB, LAS1L, CDK16, DDX56, RARA, CNTF, ELP4, KATNB1, PPM1K, ITIH4, NPNT, GRSF1, TADA2A, PAFAH2, NFKBIE, GOLPH3, SMG6, CNOT4, TESPA1, ST8SIA5, PGS1, COX11, MEOX1,
KYAT3, SH3GL2, HDAC10, DVL3, SACK1H, UTP3, C1GALT1, IKBKB, IL24, WDFY2, B3GNT7, SNX11, KLF11, ZMAT3, CMTM3
